# LINC02367

Organism: Homo sapiens
Source: Enrichr library lncHUB lncRNA Co-Expression
Set type: genes whose expression correlates most with the named gene across public RNA-seq samples
Resource: https://amp.pharm.mssm.edu/lnchub/

Genes (100):
ABCD1, ACOT7, ALX1, ANXA5, AP1S2, ARHGEF11, BIN3, BIRC7, BTN2A2, C10orf90, CA14, CABLES1, CAPN3, CDK2, CEP295NL, CHCHD6, CLCN7, CYTH3, DSTYK, EMP3, ENTHD1, ETV5, EXTL1, FAM167B, FARP2,
FBXO7, FMN1, FNTB, FOXD3, GAPDHS, GLMP, GPR143, GYG2, GYPC, HPS4, HPS5, IRF4, ITPKB, KCNAB2, LZTS1, MAD1L1, MAP3K11, MC1R, MFSD12, MIA, MIA-RAB4B, MITF, MLANA, MMP17, MOK,
MYEF2, NSG1, PARVB, PAX3, PHACTR1, PIK3CD, PIR, PLOD3, PMEL, PPT2, PPT2-EGFL8, PRAME, PRDM7, PSEN2, RAB38, RANBP10, RENBP, RGS20, ROPN1, ROPN1B, RPUSD3, S100A1, SAMM50, SDCBP, SLC24A5,
SLC27A3, SLC45A2, SLC6A15, SNCA, SNX8, SOX10, ST3GAL6, TBC1D16, TBC1D7, TEKTIP1, TFAP2A, TP53TG3, TP53TG3B, TP53TG3C, TP53TG3E, TP53TG3F, TRIB2, TRIM51, TRIM63, TRPM1, TRPV2, TSPAN10, TYR, VAT1, VPS33B
